# MP_ABNORMAL_CIRCULATING_INTERLEUKIN_12B_LEVEL

Organism: Mus musculus
Source: MSigDB 2026.2.Mm, Mammalian Phenotype Ontology

anomaly in the amount in the blood of the p40 cytokine subunit that is a component of both interleukin-12 and interleukin-23

Members (24):
- Stat1 (signal transducer and activator of transcription 1)
- Prdx5 (peroxiredoxin 5)
- Nlrp3 (NLR family, pyrin domain containing 3)
- Ifit2 (interferon-induced protein with tetratricopeptide repeats 2)
- Peli1 (pellino 1)
- Trpm2 (transient receptor potential cation channel, subfamily M, member 2)
- Irf5 (interferon regulatory factor 5)
- Il10 (interleukin 10)
- Pip4k2c (phosphatidylinositol-5-phosphate 4-kinase, type II, gamma)
- Smcr8 (Smith-Magenis syndrome chromosome region, candidate 8 homolog (human))
- Smpdl3b (sphingomyelin phosphodiesterase, acid-like 3B)
- Ticam1 (TIR domain containing adaptor molecule 1)
- Igtp (interferon gamma induced GTPase)
- Myd88 (myeloid differentiation primary response gene 88)
- Slamf6 (SLAM family member 6)
- Asah1 (N-acylsphingosine amidohydrolase 1)
- Il27 (interleukin 27)
- Siglech (sialic acid binding Ig-like lectin H)
- Tnfrsf10b (tumor necrosis factor receptor superfamily, member 10b)
- Wdr41 (WD repeat domain 41)
- Unc93b1 (unc-93 homolog B1, TLR signaling regulator)
- Nfil3 (nuclear factor, interleukin 3, regulated)
- AW112010 (expressed sequence AW112010)
- Il22 (interleukin 22)

Exact source: MP:0008646
